Phenotype: endocardium formation
Species: Danio rerio
Database: ZFIN single-gene phenotypes, by affected structure or process
Description: Formation of the endocardium of the heart. The endocardium is an anatomical structure comprised of an endothelium and an extracellular matrix that forms the innermost layer of tissue of the heart, and lines the heart chambers.
Identifier: GO:0060214
Parent terms: is a anatomical structure formation involved in morphogenesis; part of endocardium morphogenesis
Aspect: biological process

Genes whose perturbation gives this phenotype (2):
- slit2 (slit homolog 2 (Drosophila)): (decreased process quality) s896Tg; twu26Tg + MO2-slit2 ZDB-PUB-110317-47
- smarce1 (SWI/SNF related BAF chromatin remodeling complex subunit E1): (decreased occurrence) smarce1<una1/una1> ZDB-PUB-181020-23
